Organism: Caenorhabditis elegans
Source: Gene Ontology annotations
Aspect: molecular function
Evidence codes: NAS non-traceable author statement

Complexes and other annotated entities (1):
- DNA-directed RNA polymerase I complex: enables, NAS PMID:36941254

Further genes annotated to more specific terms (2):
Y48E1B.3, F23H11.2

GO term: RNA polymerase I transcription regulatory region sequence-specific DNA binding
Binding to a specific sequence of DNA that is part of a regulatory region that controls the transcription of a gene or cistron by RNA polymerase I.
Identifier: GO:0001163
Parent terms: is a transcription cis-regulatory region binding
Child terms with annotated genes: RNA polymerase I core promoter sequence-specific DNA binding (2)
